EP300
Homo sapiens, Harmonizome dataset Pathway Commons Protein-Protein Interactions

E1A binding protein p300. This gene encodes the adenovirus E1A-associated cellular p300 transcriptional co-activator protein. It functions as histone acetyltransferase that regulates transcription via chromatin remodeling and is important in the processes of cell proliferation and differentiation. It mediates cAMP-gene regulation by binding specifically to phosphorylated CREB protein. This gene has also been identified as a co-activator of HIF1A (hypoxia-inducible factor 1 alpha), and thus plays a role in the stimulation of hypoxia-induced genes such as VEGF. Defects in this gene are a cause of Rubinstein-Taybi syndrome and may also play a role in epithelial cancer. [provided by RefSeq, Jul 2008] (NCBI Entrez Gene Database, 2033)

Link: http://www.ncbi.nlm.nih.gov/gene/2033
Set type: interacting protein
Association: protein-protein associations from low-throughput or high-throughput protein-protein interaction data
Measurement: association by data aggregation

Genes (637):
ABCC9, ABCD3, ABL1, ACSM5, ACTA1, ACTA2, ACTB, AHR, AKAP11, AKT1, ALX1, ALYREF, ANAPC2, ANAPC5, ANAPC7, ANXA2, APEX1, AR, ARNT, ARSF, ASCL1, ASCL2, ASH2L, ATAD3B, ATF2,
ATF3, ATF4, ATF5, ATG7, ATM, ATR, ATXN3, ATXN7, AURKB, BAG6, BCAS2, BCL3, BCL6, BCLAF1, BIRC3, BMAL1, BMI1, BRCA1, BRD2, BRD4, BRD7, BTRC, C1R, CALCOCO1, CARM1,
CASK, CBX8, CCDC8, CCNA2, CCNB1, CCNB2, CCND1, CCNE1, CCNE2, CCNJ, CCNT1, CD2, CD44, CDC16, CDC20, CDH1, CDK2, CDK3, CDK7, CDK8, CDKN1A, CDKN1B, CDKN1C, CDKN2A, CDT1,
CDX2, CEBPA, CEBPB, CEBPD, CFH, CHAMP1, CHD4, CHUK, CITED1, CITED2, CITED4, CKS1B, CKS2, CLOCK, CLTC, CNOT4, CNTN2, COMMD1, COPS2, COPS6, CREB1, CREBBP, CRTC2, CRX, CSNK2A1,
CSNK2B, CTBP1, CTBP2, CTF1, CTNNB1, CTTN, CXCL10, CXXC1, DAO, DBP, DCAF7, DCP1A, DDB1, DDB2, DDIT3, DDX17, DDX24, DDX5, DECR2, DEK, DGKZ, DIMT1, DNAJB1, DTX1, DYNLL1,
DYNLL2, DYRK1A, DYRK1B, E2F1, E2F5, EBF1, EEF1A1, EEF2, EGR1, EID1, EID2, ELF3, ELK1, ELSPBP1, EMB, ENAH, ENO1, EP400, EPAS1, EPO, ERCC8, ESCO2, ESR1, ESR2, ETS1,
ETS2, ETV1, ETV4, EWSR1, FAM117A, FAM117B, FAM53C, FBL, FBXL5, FBXO25, FBXO3, FBXW2, FBXW8, FEN1, FHL2, FN1, FNTA, FNTB, FOS, FOSB, FOSL1, FOSL2, FOXH1, FOXK1, FOXO1,
FOXO3, FOXO4, FUS, GAA, GABPA, GAPDH, GATA2, GATA4, GATA5, GATA6, GET1, GLCCI1, GMNN, GOLGA2, GOPC, GPBP1, GPS2, GRB2, GRIP1, GTF2B, GTF3C1, GTF3C2, GTF3C3, GTF3C5, GTPBP4,
H1-1, H1-3, H1-4, H2AC1, H2AC12, H2AC13, H2AC14, H2AC19, H2AC20, H2AC21, H2AC25, H2AC4, H2AC6, H2AC7, H2BC1, H2BC11, H2BC12, H2BC13, H2BC14, H2BC15, H2BC17, H2BC18, H2BC21, H2BC26, H2BC3,
H2BC5, H2BC7, H2BC9, H3-3A, H3-4, H3C15, H3C2, H4C6, HAND2, HBP1, HDAC1, HDAC3, HDAC4, HDAC5, HDAC6, HDAC7, HERC1, HIF1A, HIF1AN, HIPK2, HLF, HMGN1, HMGN2, HMGN5, HNF1A,
HNRNPR, HNRNPU, HNRNPUL1, HOXA10, HOXB1, HOXB2, HOXB3, HOXB4, HOXB6, HOXB7, HOXB9, HOXD10, HOXD4, HPS6, HSF1, HSP90AA1, HSP90AB1, HSPA1B, HSPA1L, HSPA2, HSPA8, IFNAR1, IFNAR2, IGBP1, IGF2BP1,
IGF2BP2, IGF2BP3, ILF2, ILF3, IMMT, ING1, ING2, ING4, ING5, IQGAP1, IRF1, IRF2, IRF3, IRF5, IRF7, ITIH3, JDP2, JMY, JUN, JUNB, JUND, KAT2A, KAT2B, KAT5, KAT6A,
KAT8, KCTD5, KDM1A, KHDRBS1, KIAA0232, KIF20B, KLF1, KLF11, KLF13, KLF16, KLF2, KLF4, KLF5, KLF8, KPNA2, KRI1, KRR1, KRT18, LCP2, LEF1, LIG3, LRPPRC, LTV1, LZTS2, MAF,
MAGEA11, MAGED1, MAML1, MAP2K1, MAP3K5, MAP9, MAPK1, MAPK14, MAPK15, MAPRE1, MAPT, MAVS, MAX, MCM2, MCM3, MCM3AP, MCM4, MCM5, MCM6, MCM7, MDC1, MDM2, MDM4, MED1, MED12,
MED13, MED13L, MED14, MED15, MED23, MED24, MEF2A, MEF2C, MEF2D, MGMT, MITF, MN1, MNAT1, MORF4L1, MORF4L2, MOV10, MPG, MRE11, MSH6, MSL3, MSTO1, MTA1, MTF1, MUC1, MYB,
MYBBP1A, MYBL2, MYC, MYOD1, N4BP2, NABP2, NAP1L1, NAP1L4, NBN, NCOA1, NCOA2, NCOA3, NCOA6, NCOR1, NCOR2, NEDD1, NEIL2, NEUROD1, NFATC1, NFATC2, NFIL3, NFKB1, NFYA, NFYB, NLK,
NOP2, NOTCH1, NOXA1, NPAS2, NPM1, NPY5R, NR1H4, NR1I3, NR2F2, NR3C1, NR4A1, NUCLEOLIN, NUP98, NUPR1, NUTM1, OGA, OLIG2, ORC2, ORC3, PAK2, PARP1, PAX5, PAX6, PAX8, PAXIP1,
PCBD1, PCGF1, PCGF2, PCGF3, PCGF5, PCGF6, PCK1, PCK2, PCNA, PDCD11, PDHX, PELP1, PGR, PHC2, PIAS3, PIK3R1, PIN1, PKM, PLAGL1, PLG, PLK1, PLSCR1, PLSCR2, PML, POLD2,
POLR2A, POU3F2, PPAN, PPARA, PPARD, PPARG, PPARGC1A, PPP1R13B, PPP1R13L, PPP1R3F, PPP2R5C, PRDM2, PRDX4, PRKAA1, PRKACA, PRKAR1A, PRKCA, PRKCD, PRKDC, PRKN, PRMT1, PROX1, PTGES3, PTGS2, PTMA,
PTMS, PUM3, RACK1, RAD23A, RAD50, RAN, RARA, RB1, RBL1, RBL2, RBM14, RECQL4, REL, RELA, RING1, RIPK1, RNF169, RNF2, RORA, RPL27, RPS26, RPS27A, RPS6KA5, RPS6KB1, RPS6KB2,
RUNX1, RUNX2, RUNX3, RUVBL1, RUVBL2, RXRA, SATB1, SAV1, SELENOP, SENP3, SERPINA5, SERTAD1, SET, SETD1A, SETD2, SGCG, SHMT2, SIPA1L1, SIPA1L2, SIPA1L3, SIRT1, SIRT2, SKI, SKP2, SLC1A2,
SMAD1, SMAD2, SMAD3, SMAD4, SMAD5, SMAD7, SMARCA2, SMARCD1, SNIP1, SNW1, SOX4, SOX9, SP1, SP3, SPAG9, SPHK1, SRC, SRCAP, SREBF1, SREBF2, SRY, SS18, SS18L1, STAT1, STAT2,
STAT3, STAT5A, STAT5B, STAT6, STAU1, STRAP, SUB1, SUMO3, SUV39H1, SYNCRIP, TACC2, TADA3, TAF15, TAF1B, TAL1, TBK1, TBP, TBX21, TCF12, TCF3, TCF4, TCF7L2, TCL1A, TCOF1, TDG,
TECR, TFAP2A, TFF1, TGFB1I1, TGFBR1, TGS1, THPO, THRA, TINAGL1, TNIP2, TNK2, TP53, TP53BP1, TP53BP2, TP63, TP73, TRAF2, TRERF1, TRIP4, TROAP, TSG101, TSNAX, TSR1, TTC5, TTK,
TWIST1, UBC, UBE2I, UBQLN1, UBR1, USF1, USF2, USP11, VDR, VHL, VPS18, WASL, WDR59, WDR6, WDR82, XPA, XRCC6, YAP1, YBX1, YBX3, YTHDC2, YY1, ZBTB16, ZBTB17, ZBTB48,
ZBTB7B, ZBTB8A, ZC3H12A, ZCCHC3, ZEB1, ZFPM2, ZFR, ZNF148, ZNF516, ZNF717, ZNF76, ZRANB2
